# nemaline myopathy 2

Organism: Mus musculus
Source: Alliance of Genome Resources disease annotations
Evidence codes: IEA electronic annotation; TAS traceable author statement

A nemaline myopathy that has material basis in homozygous or compound heterozygous mutation in the NEB gene on chromosome 2q23.

Associated genes (1):
- Neb (nebulin): implicated, TAS (Neb<tm1.1Hgra>) PMID:23715096; TAS (Neb<tm1Slbt>) PMID:19346529; TAS (Neb<tm2Hgra>) PMID:26123491; 1 more | implicated via orthology, IEA based on NEB (Hsa)

Identifier: DOID:0110928
Synonyms: congenital myopathy 2; NEM2; nemaline myopathy 2, autosomal recessive; nemaline myopathy caused by mutation in the nebulin gene; nemaline myopathy, NEB-related; nemaline myopathy type 2
Parent terms: is a autosomal recessive disease; is a nemaline myopathy
